Organism: Drosophila melanogaster
Source: Alliance of Genome Resources disease annotations
Evidence codes: IEA electronic annotation

Associated genes (1):
- osa (osa): implicated, CEA (P{TRiP.GL00372}unspecified) PMID:37036413 | implicated via orthology, IEA based on ARID1A (Hsa)

Disease: Coffin-Siris syndrome 2
A Coffin-Siris syndrome that has material basis in an autosomal dominant mutation of the ARID1A gene on chromosome 1p36.11.
Identifier: DOID:0070044
Synonyms: ARID1A-RELATED BAFOPATHY; ARID1A-RELATED CONDITION; autosomal dominant mental retardation 14; CSS2; INTELLECTUAL DISABILITY, AUTOSOMAL DOMINANT 14; MRD14
Parent terms: is a Coffin-Siris syndrome
